# Otitis Media In Children

Organism: Homo sapiens
Source: Harmonizome dataset DisGeNET Gene-Disease Associations
Set type: disease
Association: gene-disease associations curated from genetic association studies
Measurement: genetic association by data aggregation from genome-wide association and other genetic association studies

Genes (7):
CD14, DOCK3, MBL2, MED1, PEBP1, PKD1, PPBP

Link: https://www.disgenet.org/browser/0/1/0/C3825879
